Organism: Homo sapiens
Source: miEAA, NPInter mature

microRNAs (20):
hsa-miR-624-3p hsa-miR-921 hsa-miR-324-3p hsa-miR-513b-5p hsa-miR-505-3p hsa-miR-136-3p hsa-miR-2116-3p hsa-miR-513a-3p hsa-miR-708-3p hsa-miR-182-3p hsa-miR-3139 hsa-miR-4282 hsa-miR-26b-3p hsa-miR-32-3p hsa-miR-589-3p hsa-miR-4252 hsa-miR-665 hsa-miR-28-3p hsa-miR-591 hsa-miR-1913

microRNA set: GPR116
